maintenance of translational fidelity
Dictyostelium discoideum, Gene Ontology annotations

Suppression of the occurrence of translational errors, such as codon-anticodon mis-paring, during the process of translation of a protein using an mRNA template.

Identifier: GO:1990145
Parent terms: is a macromolecule biosynthetic process; part of translation
Aspect: biological process
Evidence codes: IBA biological aspect of ancestor

Genes annotated directly (1):
- rps12 (40S ribosomal protein S12): involved in, IBA
